Organism: Homo sapiens
Source: Harmonizome dataset Pathway Commons Protein-Protein Interactions
Set type: interacting protein
Association: protein-protein associations from low-throughput or high-throughput protein-protein interaction data
Measurement: association by data aggregation

Genes (4):
TYROBP MICB ULBP1 RAE1

Gene list: KLRC4
killer cell lectin-like receptor subfamily C, member 4. Natural killer (NK) cells are lymphocytes that can mediate lysis of certain tumor cells and virus-infected cells without previous activation. They can also regulate specific humoral and cell-mediated immunity. NK cells preferentially express several calcium-dependent (C-type) lectins, which have been implicated in the regulation of NK cell function. This gene is a member of the NKG2 group of genes that are expressed primarily in natural killer (NK) cells. These family members encode transmembrane proteins that are characterized by a type II membrane orientation (have an extracellular C-terminus) and the presence of a C-type lectin domain. This family member is located within the NK complex, a region that contains several C-type lectin genes preferentially expressed in NK cells. Read-through transcription exists between this gene and the downstream KLRK1 (killer cell lectin-like receptor subfamily K, member 1) family member. [provided by RefSeq, Dec 2010] (NCBI Entrez Gene Database, 8302)
Link: http://www.ncbi.nlm.nih.gov/gene/8302
